# ribonuclease P activity

Organism: Pseudomonas aeruginosa PAO1
Source: Gene Ontology annotations
Aspect: molecular function
Evidence codes: IBA biological aspect of ancestor; IEA electronic annotation

Catalysis of the endonucleolytic cleavage of RNA, removing 5' extra nucleotides from tRNA precursor.

Genes annotated directly (1):
- rnpA (ribonuclease P): enables, IEA; IBA

Complexes and other annotated entities (2):
- PAO1 Bacterial RNase P class A: enables, IEA
- PAO1 RNA component of RNaseP, RnpB: enables, IEA

Identifier: GO:0004526
Synonyms: RNase P; tRNA 5' leader endonuclease activity
Parent terms: is a tRNA-specific ribonuclease activity; is a RNA endonuclease activity producing 5'-phosphomonoesters, hydrolytic mechanism
